ARCN1
Homo sapiens, miEAA, miRTarBase mature

microRNAs (24):
hsa-let-7b-5p, hsa-let-7e-5p, hsa-miR-1-3p, hsa-miR-106b-5p, hsa-miR-1185-1-3p, hsa-miR-1185-2-3p, hsa-miR-130b-3p, hsa-miR-15a-5p, hsa-miR-15b-5p, hsa-miR-16-5p, hsa-miR-17-5p, hsa-miR-193b-3p, hsa-miR-195-5p, hsa-miR-20a-5p, hsa-miR-20b-5p, hsa-miR-26a-5p, hsa-miR-30c-5p, hsa-miR-361-5p, hsa-miR-519d-3p, hsa-miR-652-3p, hsa-miR-770-5p, hsa-miR-92a-3p, hsa-miR-93-5p, hsa-miR-98-5p
